Organism: Homo sapiens
Source: Enrichr library PFOCR Pathways 2023
Set type: genes read from a pathway figure of a published paper
Resource: https://pfocr.wikipathways.org/

Genes (9):
- ATF4 (activating transcription factor 4)
- EEF2 (eukaryotic translation elongation factor 2)
- EEF2K (eukaryotic elongation factor 2 kinase)
- ELF2 (E74 like ETS transcription factor 2)
- LARP1 (La ribonucleoprotein 1, translational regulator)
- RHEB (Ras homolog, mTORC1 binding)
- RPS6 (ribosomal protein S6)
- TSC1 (TSC complex subunit 1)
- TSC2 (TSC complex subunit 2)

Gene list: PMC6326689 F3
Study: PMC6326689
